Hmga1 (high mobility group AT-hook 1)
Mus musculus, RegNetwork

Targets (6):
Rb1, Cbx7, Taf3, Cebpb, Gm9861, Chaf1a
